Organism: Mus musculus
Source: MSigDB 2026.2.Mm, GO biological process

Members (132):
Gapdh, Prkag1, Trim63, Pfkfb4, Aldoc, Hkdc1, Mir1a-2, Pgam1, Nudt9, Entpd1, Gpi1, Hif1a, Hk2, Prxl2c, Pgam2, Ampd3, Mlxipl, Hk1, Trex1, Gapdhrt, Yap1, Eif6, Hspa12a, Fkrp, Bcl2l13,
Foxk1, Pals1, Guk1, Prkaa1, Khk, Gapdhs, Tpi1, Ran, Ak1, Galt, Flcn, Actn3, Arnt, Ifng, Eno3, Slc2a6, Prkaa2, Enpp1, Mtch2, Nudt18, App, Ak3, Gale, Zbtb20, Prkag2,
Ier3, Uchl1, Ddit4, Galk1, Bpgm, Mpi, Hdac4, Pals2, Entpd4, Rasl2-9, Pgk1, Ins2, Pkm, Mtor, Nupr1, Arl2, Ppargc1a, Ep300, Eno4, Mttp, Gapdhrt2, Pfkfb3, Prkaca, Pfkfb1, Myog,
Slc4a4, Xpo4, Entpd2, Lipa, Mlst8, Ppp2ca, Aldoart2, Fbp1, Ak4, Esrrb, Fabp1, Sirt6, Ncor1, Col6a1, Eno1, Bad, Pklr, Prkag3, Igf1, Gck, Mfsd8, Ogt, Ppara, Mir1a-1, Pfkm,
Adpgk, Myc, Eno2, Git1, Pfkl, Stat3, Nt5e, Rptor, Src, Pfkp, Gpr87, Ak2, Pgk2, Slc4a1, Tkfc, Il3, Jmjd8, Aldob, Cbfa2t3, Pfkfb2, Psen1, Zbtb7a, Gpd1, Htr2a, P2rx7,
Hk3, Foxk2, Ins1, Insr, Aldoa, Tigar, Ucp2

Set: GOBP_PURINE_NUCLEOSIDE_DIPHOSPHATE_METABOLIC_PROCESS
purine nucleoside diphosphate metabolic process
Exact source: GO:0009135
